Gene list: response to epinephrine
Species: Homo sapiens
Database: Harmonizome dataset GO Biological Process Annotations 2023
Description: Any process that results in a change in state or activity of a cell or an organism (in terms of movement, secretion, enzyme production, gene expression, etc.) as a result of an epinephrine stimulus. Epinephrine is a catecholamine that has the formula C9H13NO3; it is secreted by the adrenal medulla to act as a hormone, and released by certain neurons to act as a neurotransmitter active in the central nervous system. (Gene Ontology, GO_0071871)
Link: http://amigo.geneontology.org/amigo/term/GO_0071871
Set type: biological process
Association: gene-biological process associations from curated gene annotations
Measurement: association by literature curation

Genes (8):
- PRKACA (protein kinase cAMP-activated catalytic subunit alpha)
- KCNQ1 (potassium voltage-gated channel subfamily Q member 1)
- ATP2B4 (ATPase plasma membrane Ca2+ transporting 4)
- RYR2 (ryanodine receptor 2)
- SNCA (synuclein alpha)
- SLC9A1 (solute carrier family 9 member A1)
- SIRT2 (sirtuin 2)
- PDE4B (phosphodiesterase 4B)
